Organism: Homo sapiens
Source: Harmonizome dataset DisGeNET Gene-Disease Associations
Set type: disease
Association: gene-disease associations curated from genetic association studies
Measurement: genetic association by data aggregation from genome-wide association and other genetic association studies

Genes (33):
BRCA1, RAD51C, FANCI, EXT2, EXT1, SHOX, FANCF, BRIP1, FLNB, PALB2, FANCB, BRCA2, FANCL, SLX4, FBN1, GPC6, UBE2T, XRCC2, LTBP3, FANCM, FANCG, RFWD3, MAD2L2, FANCC, RAD51,
ERCC4, FANCD2, FGFR3, FANCE, TBL1XR1, GLA, FANCA, TBXAS1

Set: Abnormality Of Femur Morphology
Link: https://www.disgenet.org/browser/0/1/0/C4021750
